Organism: Homo sapiens
Source: Harmonizome dataset DisGeNET Gene-Disease Associations
Set type: disease
Association: gene-disease associations curated from genetic association studies
Measurement: genetic association by data aggregation from genome-wide association and other genetic association studies

Genes (41):
- BGN (biglycan)
- IARS2 (isoleucyl-tRNA synthetase 2, mitochondrial)
- COL9A3 (collagen type IX alpha 3 chain)
- RSPRY1 (ring finger and SPRY domain containing 1)
- PISD (phosphatidylserine decarboxylase)
- KIF22 (kinesin family member 22)
- TONSL (tonsoku like, DNA repair protein)
- COL10A1 (collagen type X alpha 1 chain)
- COL9A2 (collagen type IX alpha 2 chain)
- LONP1 (lon peptidase 1, mitochondrial)
- PAPSS2 (3'-phosphoadenosine 5'-phosphosulfate synthase 2)
- DCN (decorin)
- VWF (von Willebrand factor)
- NANS (N-acetylneuraminate synthase)
- NIN (ninein)
- HSPA9 (heat shock protein family A (Hsp70) member 9)
- UFSP2 (UFM1 specific peptidase 2)
- COL11A2 (collagen type XI alpha 2 chain)
- DDRGK1 (DDRGK domain containing 1)
- DDR2 (discoidin domain receptor tyrosine kinase 2)
- COMP (cartilage oligomeric matrix protein)
- TRIM14 (tripartite motif containing 14)
- SOX9 (SRY-box transcription factor 9)
- HAPLN1 (hyaluronan and proteoglycan link protein 1)
- ACAN (aggrecan)
- EXOC6B (exocyst complex component 6B)
- SLC39A13 (solute carrier family 39 member 13)
- DYM (dymeclin)
- RPL13 (ribosomal protein L13)
- MMP13 (matrix metallopeptidase 13)
- AIFM1 (apoptosis inducing factor mitochondria associated 1)
- MATN3 (matrilin 3)
- SEMA3A (semaphorin 3A)
- COL11A1 (collagen type XI alpha 1 chain)
- COL2A1 (collagen type II alpha 1 chain)
- TRPV4 (transient receptor potential cation channel subfamily V member 4)
- PTHLH (parathyroid hormone like hormone)
- DDIT3 (DNA damage inducible transcript 3)
- EGF (epidermal growth factor)
- FGFR3 (fibroblast growth factor receptor 3)
- B3GALT6 (beta-1,3-galactosyltransferase 6)

Gene set: Spondyloepimetaphyseal Displasia
Link: https://www.disgenet.org/browser/0/1/0/C1300260
